Organism: Homo sapiens
Source: Probes & Drugs

Targets (4):
- DRD2 (dopamine receptor D2): biochemical pActivity 5.65; cellular pActivity 5.65
- DRD4 (dopamine receptor D4): antagonist; biochemical pActivity 8.3; cellular pActivity 8.42
- HTR1A (5-hydroxytryptamine receptor 1A): biochemical pActivity 6.74
- HTR3A (5-hydroxytryptamine receptor 3A): biochemical pActivity 6.12

Compound: NGD 94-1
